Guillain-Barre syndrome
Rattus norvegicus, Alliance of Genome Resources disease annotations

An autoimmune disease of peripheral nervous system that causes body's immune system to attack part of the peripheral nervous system.

Identifier: DOID:12842
Synonyms: acute autoimmune neuropathies; Acute Autoimmune Neuropathy; Acute Infectious Polyneuritis; acute infective polyneuritis; Acute Inflammatory Demyelinating Polyradiculoneuropathy; acute inflammatory demyelinating polyradiculopathy
Parent terms: is a autoimmune disease of peripheral nervous system; is a syndrome; is a polyradiculoneuropathy
Evidence codes: IEA electronic annotation

Associated genes (10):
- Aire (autoimmune regulator): implicated via orthology, IEA based on Aire (Mmu)
- Apoa4 (apolipoprotein A4): marker via orthology, IEA based on APOA4 (Hsa)
- Ccl12 (C-C motif chemokine ligand 12): marker via orthology, IEA based on CCL2 (Hsa)
- Ccl2 (C-C motif chemokine ligand 2): marker via orthology, IEA based on CCL2 (Hsa)
- Cd86 (CD86 molecule): implicated via orthology, IEA based on Cd86 (Mmu)
- Cst3 (cystatin C): marker via orthology, IEA based on CST3 (Hsa)
- Ctsb (cathepsin B): marker via orthology, IEA based on CTSB (Hsa)
- Gdnf (glial cell derived neurotrophic factor): marker via orthology, IEA based on GDNF (Hsa)
- Hcrt (hypocretin neuropeptide precursor): marker via orthology, IEA based on HCRT (Hsa)
- Pmp22 (peripheral myelin protein 22): implicated via orthology, IEA based on PMP22 (Hsa)
